L-methionine cycle
Escherichia coli K-12, Gene Ontology annotations

A cyclic series of interconversions involving S-adenosyl-L-homocysteine, L-homocysteine, L-methionine and S-adenosyl-L-methionine (SAM). Couples utilization of the methyl group of SAM with recycling of the homocysteinyl group and regeneration of L-methionine.

Identifier: GO:0033353
Synonyms: activated methyl cycle; S-adenosylmethionine cycle; SAM cycle
Parent terms: is a L-methionine metabolic process; is a modified amino acid metabolic process; is a purine ribonucleoside metabolic process; is a S-adenosylmethionine metabolic process; is a homocysteine metabolic process
Aspect: biological process
Evidence codes: IEA electronic annotation; IMP mutant phenotype

Genes annotated directly (2):
- mtn (5'-methylthioadenosine/S-adenosylhomocysteine nucleosidase): involved in, IEA
- metK (methionine adenosyltransferase): involved in, IMP PMID:11952912
